# oxidoreductase complex

Organism: Danio rerio
Source: Gene Ontology annotations
Aspect: cellular component
Evidence codes: ISS sequence or structural similarity

Any protein complex that possesses oxidoreductase activity.

Genes annotated directly (1):
- cbr4 (carbonyl reductase 4): part of, ISS

Further genes annotated to more specific terms (50):
cox7a2b si:ch211-226l4.6 ogdhl ncf4 cox8a ndufs7 abhd11 mt-nd3 mt-nd4 rrm1 mt-nd1 ndufv3 cox7a2l ndufab1b si:dkey-85n7.8 kat2a sdhb uqcrq sdhdb pdha1b ndufa1 sdhda uqcr10 cox5ab ndufs2
uqcrc2a mt-co3 mt-co1 ndufb11 coxfa4b sdha cox8b pdhx ndufaf2 p4ha2 cox5bb nox5 ndufc1 ndufa3 cox7a1 ndufs8b mt-nd5 cox6c cox4i1l mt-nd2 zgc:152670 ogdhb kgd4 sdhc ndufs4

Identifier: GO:1990204
Synonyms: oxidation-reduction complex; redox complex
Parent terms: is a catalytic complex
Child terms with annotated genes: ribonucleoside-diphosphate reductase complex (1); procollagen-proline 4-dioxygenase complex (2); NADH dehydrogenase complex (16); NADPH oxidase complex (2); alpha-ketoacid dehydrogenase complex (7); respiratory chain complex II (succinate dehydrogenase) (5); respiratory chain complex III (3); respiratory chain complex IV (14)
